# COP9 signalosome assembly

Organism: Rattus norvegicus
Source: Gene Ontology annotations
Aspect: biological process
Evidence codes: IEA electronic annotation; ISO sequence orthology

The aggregation, arrangement and bonding together of a set of components to form a COP9 signalosome.

Genes annotated directly (4):
- Cops7a (COP9 signalosome subunit 7A): involved in, IEA
- Cops8 (COP9 signalosome subunit 8): involved in, IEA
- Cops7b (COP9 signalosome subunit 7B): involved in, IEA
- Wnt3a (Wnt family member 3A): involved in, IEA; ISO

Identifier: GO:0010387
Parent terms: is a protein-containing complex assembly
